resistance to chemicals: increased (flucytosine)
Nakaseomyces glabratus CBS 138, Candida Genome Database phenotype annotations

Parent terms: is a resistance to chemicals: increased

Genes whose perturbation gives this phenotype (1):
- FUR1 (uracil phosphoribosyltransferase): gain of function, haploid, classical genetics PMID:20038613
